eps15
Homo sapiens, Harmonizome dataset GeneRIF Biological Term Annotations

epidermal growth factor receptor pathway substrate 15. This gene encodes a protein that is part of the EGFR pathway. The protein is present at clatherin-coated pits and is involved in receptor-mediated endocytosis of EGF. Notably, this gene is rearranged with the HRX/ALL/MLL gene in acute myelogeneous leukemias. Alternative splicing results in multiple transcript variants encoding distinct isoforms. [provided by RefSeq, May 2009] (NCBI Entrez Gene Database, 2060)

Set type: biological term
Association: gene-biological term associations from literature-supported statements describing functions of genes
Measurement: association by literature curation

Genes (11):
APP CBL EGFR EPS15 HGS MAPK14 MET PRKN PSMD4 SGIP1 WWP1
